Organism: Sus scrofa
Source: Gene Ontology annotations
Aspect: cellular component
Evidence codes: IEA electronic annotation

Genes annotated directly (2):
- RAN (RAN, member RAS oncogene family): part of, IEA
- XPO5 (exportin 5): part of, IEA

GO term: RNA nuclear export complex
A complex which usually consists of three components, e.g. in Xenopus and yeast, the export receptor CRM1 (also known as exportin 1), the Ran protein and any RNA with a nuclear export sequence (NES). The complex acts to export RNA molecules with a NES from the nucleus through a nuclear pore.
Identifier: GO:0042565
Parent terms: is a nucleocytoplasmic transport complex
